# MP_ABNORMAL_MONONUCLEAR_PHAGOCYTE_MORPHOLOGY

Organism: Mus musculus
Source: MSigDB 2026.2.Mm, Mammalian Phenotype Ontology

any structural anomaly of a vertebrate phagocyte with a single nucleus

Members (715):
C5ar1, Gab2, Ppp2r2b, Gfi1, Herc1, Ercc6, Tnfaip3, Adgrf5, Hsd17b4, Jak3, Oscar, Lif, Ccl2, Mslnl, Tspan2, Hjv, Abcg1, Tgm2, Acp2, Slc20a2, Ebf1, Ccr5, Tspan33, Csf3, Cd19,
Il13, Ly6a, Kitl, Csf2ra, Susd4, Litaf, Ccn3, Bbln, Npffr2, Pcsk1, Lamp3, Wrn, Nr4a1, Klf15, Vcp, Sfrp4, Brpf1, Pstpip2, Rxfp2, Spag11a, Nos2, Arid4a, Gimap6, Ggt1, Pth,
Hspg2, Egr1, Plat, Farp2, Csf1r, Chd7, Nod2, Rad50, Id1, Abcd2, Lrp5, Tcirg1, Plekho2, Spp1, Gata1, Fzd1, Bcl6b, Xdh, Nlrp1a, Sqstm1, Coro1a, Cd209b, Pdk4, Fes, Cp,
Fabp1, Sgms2, Plcg2, Galc, Atp7b, Atf4, Tnfrsf1b, Il18bp, Cab39, Col2a1, Mfsd8, Stim1, Nsg1, Sctr, Ccr7, Kcnk13, Pik3c2a, Sumf1, Tmub1, Lepr, Rassf2, Ngfr, Golga2, Tnfrsf11a, Mefv,
Naglu, Tlr4, Abcd1, Cnn2, Arsg, Itgal, Ncor2, Hycc1, Sgpl1, Cog6, Mfap2, Ank, Itln1, Abhd12, Hr, Akr1a1, Taok1, Scarb2, Dok3, Cx3cr1, Bach2, Pcdh7, Hgsnat, Dock11, Pdgfc,
Wdr1, Hmox2, Il17rb, Runx3, Cdkn1a, Il18, Icam1, Bcs1l, Fam161a, Riox2, Ctsk, Atp6v0d2, Mepe, Sugct, Trib1, Cd81, Rag2, Rb1, Nfe2l2, Trim31, Pex7, Ticam1, Prss27, Raf1, Sparc,
Chsy1, Clp1, Zfpm1, Il20ra, Il2rg, Cbx5, Il36g, Ppt1, Marchf6, Ptpn6, Fosl2, Tob2, Ldlrad4, Dmp1, Lyz2, Hrg, Serpinb2, Ms4a7, Ly6l, Tnfsf14, Rag1, Rnf169, Cd209a, Cdh10, Cxcr4,
Ibsp, Lmbr1l, Xylt1, Irs1, Arhgef16, Siglec15, Dck, Zfp574, Tnfrsf11b, Dcstamp, Nkx2-3, Hivep3, Rnf10, Mapkapk2, Gnptab, Ebi3, Ano5, Runx2, Ins2, Rin3, Hfe, Nlrc3, Il4ra, Lipa, Epsti1,
Rab33b, C1ql3, Mapt, Abcc9, Atp1a3, Maea, Uaca, Csf1, Clec2d, Ppt2, Relb, Trpm2, Mtor, Gmds, Synj1, Il4, Olah, Gnai2, Nrxn1, Prkag1, Ccdc92, Btrc, Man2b1, Cd59a, Pld4,
Pdia6, Slc25a17, Hoxb8, Impg2, Gsdmc, Sh2b3, Htt, Mc4r, Steap4, Tnfrsf1a, Entpd5, Ankfy1, Tnf, Ctsl, Adam8, Cd82, Snx10, Notch2, Mir142, Drd2, Apbb1ip, Tbk1, Nup35, Bmp7, Katnal2,
Zswim1, Pgr, Cd177, Sh3bp2, Mmd, Acbd5, Spta1, Fbxl19, Spink14, Stk10, Chd9, Smpdl3b, 1700016L21Rik, Twsg1, Ciz1, Iqcm, Npc2, Atp5mk, Usp22, Cd207, Spns2, Zfp106, Lcn2, Agbl4, Rho,
Rnase6, Nfkb2, Mtnr1a, Postn, Mospd2, Tcim, Fgfr3, Esrra, Aire, Prox1, Npc1, Pdlim7, Tcf7, Mtch2, Rnf216, Gsn, Ankrd11, Cd40lg, Ltbp4, B3gnt6, Atm, Fbxo36, Asah1, App, Lrrtm1,
Selenow, Stau2, Capza1, Wnt4, Cxcl14, Clec4e, Ctsa, Clptm1, Gns, Dpp4, Fos, Sostdc1, Sorbs1, Tmem248, Plp1, C1qtnf7, Son, Col17a1, Agtrap, Rgs10, Tmem127, P2rx7, Ptger2, Fam210a, Tmem268,
Ccr3, Asxl1, Rnaseh2a, Il1rl2, Rel, Pycr2, Vcam1, Itgae, Trim39, Slc4a2, Tet2, Gjd4, Cd68, Cx3cl1, Abcb4, Idh2, Adipoq, Jak2, Sppl2a, Ppp2r5c, Pax5, Gpr68, Esr1, Zdhhc13, Atp6v1h,
Hck, Scyl1, Slc9a6, Traf6, Gnb1l, Cers6, Unc13d, Bcl2l11, Gpr55, Nexmif, Cd200, Adar, Adgre1, Mgl2, Ctbs, Inpp4b, Grn, Kiss1r, Mmp9, Prkdc, Ptpre, Trex1, Fzd9, Lacc1, Mitf,
Irf8, Tg, Apc, Trap1, Ikzf1, Dkk2, Lef1, Pik3ap1, Cyp27b1, Ndufs4, Irak3, Ptprc, Irgc, Epg5, Arhgap15, Csf2, Hexb, Il34, Mmp2, Galnt3, Cxcr2, Ercc2, Zfp467, Ccr2, Plce1,
C3, Lrrk2, Mir592, Dip2c, Clec4g, Cldn18, Vstm2l, Ankrd46, Cemip, Spic, Glra2, Msmp, Slc29a3, Ccr4, Trpv5, Foxn2, Slc28a3, Was, Bbs5, Sell, Ptpn2, Lmna, Nfe2, Npr3, Soat1,
Foxo6, Clcn7, Dpp3, Lifr, Sox21, Slc33a1, Smad3, Limd1, Itgam, Itga4, Gpr101, Ociad1, Senp1, Cmklr1, Duoxa2, Tmem256, Npy2r, Plau, Lyn, Eps8l2, Prph2, Sod1, Rft1, Arpc1b, Dock2,
Tgfb1, Asl, Thbs1, Gpr183, Myct1, Sh3yl1, Ptgs2, Rps9, Fam76b, Cntf, Plcl2, Zbtb46, Ccr6, Manba, Pla2g15, Pmepa1, Tifab, Fam3d, Ercc8, Itgb2, Inpp5d, Sh3tc1, Atn1, Npm1, Echs1,
Csf3r, Ms4a8a, Parl, C3ar1, Trib2, Cops7a, Ccl7, Cabp1, Slc13a3, Fblim1, Snrnp40, Ahr, Mpo, Kmt2e, Slc35c1, Rnf149, Atp2b1, Tor3a, Ifnar1, Foxp3, Batf3, Suco, Gnmt, Arsa, Adm2,
Ttc7, Arrdc4, Sftpd, Il6, Stk4, Sun1, C4b, Hbs1l, Cav1, Slc6a8, Hspa12a, Mfng, Trappc9, Nfkbib, Mir338, Cd22, Tnfaip8l2, Gcnt1, Tnip1, Ctsm, Msx2, Usp21, Rnf213, Dnm2, Zc3h12d,
Birc3, Nos1, Cxcl1, Ocstamp, Mexis, Psap, Mdga2, Nras, Zc3h12c, Lbr, Glmp, Ftx, Ptn, Mpz, Ccr1, Trem2, Skic8, Wac, Sart1, Pthlh, Il10, Epas1, Bscl2, Mdk, Rnase2a,
Epx, Cftr, Cebpa, Ftl1, Sbno2, Ciita, Hpse, Lpin3, Idua, Yipf6, Pole4, Ahnak, Tusc2, Sirt7, Ifnb1, Vps35, Esr2, Bhlhe41, Tyrobp, Gjc2, Hoxa5, Iapp, Ccbe1, Gpsm3, Prelp,
Morrbid, Rarres2, Elmod1, Nwd1, Ifitm5, Gatad2b, Ctsd, Ifng, Micu1, Wbp1, Psma8, Kmt2a, Kcna5, Gpc3, Bcl3, Tent5a, Tardbp, Kcne1, Cacna2d1, Ppard, Camk4, Thra, Itgb6, N4bp1, Nr3c1,
Fut4, Zfp36, Tnfsf11, Smpd1, Setd5, Cartpt, Lmo2, Slc48a1, Ptger4, Clic5, Susd6, Ighm, Atp2a2, Cpxm1, Syk, Tmem64, 1600014C10Rik, Itgb3, Lancl2, Igf2, C1qtnf4, Lgals3, Pi4ka, Ido1, Qpctl,
Col10a1, Cd44, Gt(ROSA)26Sor, Cebpb, Diaph1, Stat1, Rfx5, Rbm7, Trem1, Dph6, Stk26, Gulp1, Lta, Bmal1, Runx1, Spi1, Fam3a, Neu1, Cd74, Hmox1, Kl, Adrb2, Lrrk1, Flt3, Txnl1,
Myd88, Scg5, Cstb, Nxnl1, Thrb, Arhgef1, Lsp1, Ldlr, Setx, Jdp2, Mir122, Lyst, Notch3, Srpk3, Qprt, Morc3, Gba1, Mmp11, Cnot3, Tspan9, Tmem178, Ogg1, Slc25a46, Ifngr1, Cd47,
Ager, Nfkb1, Ryk, Amotl2, Cyp19a1, Bloc1s4, Thop1, Lep, Mir146, Slfn2, Grp, Dido1, Gulo, Hhex, Shcbp1, Wwox, Ecsit, Wipf1, Slc15a3, Thbs4, Nlrp3, Tm4sf19, Chi3l1, Rsph9, Dclre1c,
Il6st, Ifih1, Pik3cg, Snca, Pkhd1l1, Clpp, Flt3l, Hcst, Msi2, Plekhm1, Gabarapl2, Lilrb4a, Crabp1, Slc6a6, Nfkbia

Exact source: MP:0008248
